# mitochondrial DNA depletion syndrome 12b

Organism: Xenopus tropicalis
Source: Alliance of Genome Resources disease annotations
Evidence codes: IEA electronic annotation

A mitochondrial DNA depletion syndrome that is characterized by childhood onset of slowly progressive hypertrophic cardiomyopathy and generalized skeletal myopathy resulting in exercise intolerance, muscle weakness, and atrophy, and has material basis in autosomal recessive inheritance of homozygous or compound heterozygous mutation in the the solute carrier family 25 member 4 on chromosome 4q35.

Associated genes (2):
- slc25a4 (solute carrier family 25 member 4): implicated via orthology, IEA based on PET9 (Sce), SLC25A4 (Hsa)
- slc25a5 (solute carrier family 25 member 5): implicated via orthology, IEA based on PET9 (Sce)

Identifier: DOID:0080335
Synonyms: autosomal recessive mitochondrial DNA depletion syndrome-12B; mitochondrial DNA depletion syndrome 12B (cardiomyopathic type) AR; mitochondrial DNA depletion syndrome 12B (cardiomyopathic type), autosomal recessive; MTDPS12B
Parent terms: is a cardiomyopathy; is a autosomal recessive disease; is a mitochondrial DNA depletion syndrome; is a mitochondrial myopathy
